# entrainment of circadian clock

Organism: Macaca mulatta
Source: Gene Ontology annotations
Aspect: biological process
Evidence codes: ISS sequence or structural similarity

The synchronization of a circadian rhythm to environmental time cues such as light.

Genes annotated directly (2):
- CHRM1 (cholinergic receptor muscarinic 1): involved in, ISS (occurs in pinealocyte)
- GNA11 (G protein subunit alpha 11): involved in, ISS (occurs in pinealocyte)

Further genes annotated to more specific terms (17):
- ATOH7 (atonal bHLH transcription factor 7)
- CRTC1 (CREB regulated transcription coactivator 1)
- CRY1 (cryptochrome circadian regulator 1)
- CRY2 (cryptochrome circadian regulator 2)
- FBXL21 (F-box and leucine rich repeat protein 21)
- FBXL3 (F-box and leucine rich repeat protein 3)
- ID2 (inhibitor of DNA binding 2)
- OPN5 (opsin 5)
- PDE6B (phosphodiesterase 6B)
- PER1 (period circadian regulator 1)
- PER2 (period circadian regulator 2)
- PER3 (period circadian regulator 3)
- PML (PML nuclear body scaffold)
- PPP1CA (protein phosphatase 1 catalytic subunit alpha)
- SIK1 (salt inducible kinase 1)
- TP53 (tumor protein p53)
- USP2 (ubiquitin specific peptidase 2)

Identifier: GO:0009649
Parent terms: is a response to external stimulus; is a regulation of circadian rhythm
Child terms with annotated genes: entrainment of circadian clock by photoperiod (17)
